Curated Gene Ontology annotations of one organism
Evidence codes: EXP inferred from experiment; ISS sequence or structural similarity

B cell proliferation (biological process, GO:0042100)
- Q6ED61 (Receptor-type tyrosine-protein phosphatase C): involved in, ISS

B cell receptor signaling pathway (biological process, GO:0050853)
- Q6ED61: involved in, ISS

G protein-coupled receptor signaling pathway (biological process, GO:0007186)
- CGA (Glycoprotein hormones alpha chain): involved in, ISS
- FSHB (Follitropin subunit beta): involved in, ISS

T cell costimulation (biological process, GO:0031295)
- CAV1 (Caveolin-1): involved in, ISS

T cell differentiation (biological process, GO:0030217)
- LCK (Tyrosine-protein kinase Lck): involved in, ISS
- Q6ED61: involved in, ISS

T cell receptor signaling pathway (biological process, GO:0050852)
- Q6ED61: involved in, ISS

apoptotic process (biological process, GO:0006915)
- STK4 (Serine/threonine-protein kinase 4): involved in, ISS

bicarbonate transport (biological process, GO:0015701)
- CFTR (Cystic fibrosis transmembrane conductance regulator): involved in, ISS

caveola assembly (biological process, GO:0070836)
- CAV2 (Caveolin-2): involved in, ISS PMID:12633858

cellular response to cAMP (biological process, GO:0071320)
- CFTR: involved in, ISS

cellular response to forskolin (biological process, GO:1904322)
- CFTR: involved in, ISS

cellular response to glucocorticoid stimulus (biological process, GO:0071385)
- NR3C1 (Glucocorticoid receptor): involved in, ISS

cellular response to steroid hormone stimulus (biological process, GO:0071383)
- NR3C1: involved in, ISS

chloride transmembrane transport (biological process, GO:1902476)
- CFTR: involved in, ISS

cholesterol efflux (biological process, GO:0033344)
- APOE (Apolipoprotein E): involved in, ISS

chylomicron remnant clearance (biological process, GO:0034382)
- APOE: involved in, ISS

defense response to virus (biological process, GO:0051607)
- Q6ED61: involved in, ISS

dephosphorylation (biological process, GO:0016311)
- Q6ED61: involved in, ISS

endoplasmic reticulum organization (biological process, GO:0007029)
- CAV2: involved in, ISS

glycoprotein biosynthetic process (biological process, GO:0009101)
- FUT1 (Galactoside alpha-(1,2)-fucosyltransferase 1): involved in, ISS

high-density lipoprotein particle assembly (biological process, GO:0034380)
- APOE: involved in, ISS

intermediate-density lipoprotein particle clearance (biological process, GO:0071831)
- APOE: involved in, ISS

intracellular pH elevation (biological process, GO:0051454)
- CFTR: involved in, ISS

lipoprotein biosynthetic process (biological process, GO:0042158)
- APOE: involved in, ISS

male meiotic nuclear division (biological process, GO:0007140)
- ASZ1 (Ankyrin repeat, SAM and basic leucine zipper domain-containing protein 1): involved in, ISS

melanosome organization (biological process, GO:0032438)
- APOE: involved in, ISS

membrane hyperpolarization (biological process, GO:0060081)
- CFTR: involved in, ISS

mitochondrion organization (biological process, GO:0007005)
- CAV2: involved in, ISS

multicellular organismal-level water homeostasis (biological process, GO:0050891)
- CFTR: involved in, ISS

negative regulation of T cell mediated cytotoxicity (biological process, GO:0001915)
- Q6ED61: involved in, ISS

negative regulation of amyloid fibril formation (biological process, GO:1905907)
- APOE: involved in, ISS

negative regulation of cell population proliferation (biological process, GO:0008285)
- TES (Testin): involved in, ISS

negative regulation of cytokine-mediated signaling pathway (biological process, GO:0001960)
- Q6ED61: involved in, ISS

negative regulation of endothelial cell proliferation (biological process, GO:0001937)
- CAV2: involved in, ISS

negative regulation of protein kinase activity (biological process, GO:0006469)
- Q6ED61: involved in, ISS

neuron projection development (biological process, GO:0031175)
- APOE: involved in, ISS

obsolete vesicle docking (biological process, GO:0048278)
- CAV2: involved in, ISS PMID:12743374

olfactory bulb development (biological process, GO:0021772)
- FUT1: involved in, ISS

positive chemotaxis (biological process, GO:0050918)
- MET (Hepatocyte growth factor receptor): involved in, ISS

positive regulation of T cell activation (biological process, GO:0050870)
- LCK: involved in, ISS

positive regulation of T cell proliferation (biological process, GO:0042102)
- Q6ED61: involved in, ISS

positive regulation of amyloid-beta clearance (biological process, GO:1900223)
- APOE: involved in, ISS

positive regulation of antigen receptor-mediated signaling pathway (biological process, GO:0050857)
- Q6ED61: involved in, ISS

positive regulation of cell-matrix adhesion (biological process, GO:0001954)
- FUT1: involved in, ISS

positive regulation of dopamine receptor signaling pathway (biological process, GO:0060161)
- CAV2: involved in, ISS PMID:15569306

positive regulation of endothelial cell chemotaxis (biological process, GO:2001028)
- MET: involved in, ISS

positive regulation of endothelial cell migration (biological process, GO:0010595)
- FUT1: involved in, ISS

positive regulation of endothelial cell-matrix adhesion (biological process, GO:1904906)
- FUT1: involved in, ISS

positive regulation of interferon-alpha production (biological process, GO:0032727)
- Q56R09 (Toll-like receptor 9): involved in, ISS

positive regulation of interferon-beta production (biological process, GO:0032728)
- Q56R09: involved in, ISS

positive regulation of intrinsic apoptotic signaling pathway (biological process, GO:2001244)
- LCK: involved in, ISS

positive regulation of sprouting angiogenesis (biological process, GO:1903672)
- FUT1: involved in, ISS

positive regulation of steroid biosynthetic process (biological process, GO:0010893)
- CGA: involved in, ISS

positive regulation of transcription by RNA polymerase II (biological process, GO:0045944)
- NR3C1: involved in, ISS

positive regulation of type II interferon production (biological process, GO:0032729)
- Q56R09: involved in, ISS

potassium ion transport (biological process, GO:0006813)
- KCNS1 (Delayed-rectifier potassium channel regulatory subunit KCNS1): involved in, ISS

protein dephosphorylation (biological process, GO:0006470)
- Q6ED61: involved in, ISS

protein folding (biological process, GO:0006457)
- FKBP5 (Peptidyl-prolyl cis-trans isomerase FKBP5): involved in, ISS

receptor internalization (biological process, GO:0031623)
- CAV1: involved in, ISS

regulation of cell cycle (biological process, GO:0051726)
- Q6ED61: involved in, ISS

regulation of potassium ion transmembrane transport (biological process, GO:1901379)
- KCNS1: involved in, ISS

regulation of signaling receptor activity (biological process, GO:0010469)
- CGA: involved in, ISS

release of sequestered calcium ion into cytosol (biological process, GO:0051209)
- Q6ED61: involved in, ISS

response to endoplasmic reticulum stress (biological process, GO:0034976)
- CFTR: involved in, ISS

response to xenobiotic stimulus (biological process, GO:0009410)
- LCK: involved in, ISS

semaphorin-plexin signaling pathway (biological process, GO:0071526)
- MET: involved in, ISS

skeletal muscle fiber development (biological process, GO:0048741)
- CAV2: involved in, ISS

sperm capacitation (biological process, GO:0048240)
- CFTR: involved in, ISS

spermatogenesis (biological process, GO:0007283)
- ASZ1: involved in, ISS

transepithelial water transport (biological process, GO:0035377)
- CFTR: involved in, ISS

transposable element silencing (biological process, GO:0010526)
- ASZ1: involved in, ISS

triglyceride-rich lipoprotein particle clearance (biological process, GO:0071830)
- APOE: involved in, ISS

very-low-density lipoprotein particle clearance (biological process, GO:0034447)
- APOE: involved in, ISS

vesicle fusion (biological process, GO:0006906)
- CAV2: involved in, ISS PMID:12743374

FAR/SIP/STRIPAK complex (cellular component, GO:0090443)
- CTTNBP2 (Cortactin-binding protein 2): part of, ISS

apical plasma membrane (cellular component, GO:0016324)
- CFTR: located in, ISS

caveola (cellular component, GO:0005901)
- CAV2: located in, ISS PMID:15703204
- CAV1: located in, ISS

chromosome (cellular component, GO:0005694)
- NR3C1: located in, ISS

cytoplasm (cellular component, GO:0005737)
- TES: located in, ISS
- FKBP5: located in, EXP PMID:11703081
- CAV1: located in, ISS
- NR3C1: located in, ISS
- STK4: located in, ISS

dendritic spine (cellular component, GO:0043197)
- CTTNBP2: located in, ISS

early endosome (cellular component, GO:0005769)
- CFTR: located in, ISS

early endosome membrane (cellular component, GO:0031901)
- CFTR: located in, ISS

endoplasmic reticulum membrane (cellular component, GO:0005789)
- CFTR: located in, ISS

endosome (cellular component, GO:0005768)
- CAV1: located in, ISS

endosome membrane (cellular component, GO:0010008)
- CD1B (T-cell surface glycoprotein CD1b): located in, ISS

extracellular exosome (cellular component, GO:0070062)
- APOE: located in, ISS

extracellular matrix (cellular component, GO:0031012)
- APOE: located in, ISS

extracellular region (cellular component, GO:0005576)
- APOC2 (Apolipoprotein C-II): located in, ISS
- APOA1 (Apolipoprotein A-I): located in, ISS
- CGA: located in, ISS
- APOC1 (Apolipoprotein C-I): located in, ISS
- FSHB: located in, ISS
- WNT2 (Protein Wnt-2): located in, ISS
- APOE: located in, ISS

extracellular vesicle (cellular component, GO:1903561)
- APOE: located in, ISS

focal adhesion (cellular component, GO:0005925)
- Q6ED61: located in, ISS

follicle-stimulating hormone complex (cellular component, GO:0016914)
- CGA: part of, ISS
- FSHB: part of, ISS

high-density lipoprotein particle (cellular component, GO:0034364)
- APOE: part of, ISS

intermediate-density lipoprotein particle (cellular component, GO:0034363)
- APOE: part of, ISS

low-density lipoprotein particle (cellular component, GO:0034362)
- APOE: part of, ISS

lysosomal membrane (cellular component, GO:0005765)
- CD1B: located in, ISS

membrane (cellular component, GO:0016020)
- CFTR: located in, ISS

membrane raft (cellular component, GO:0045121)
- LCK: located in, ISS
- CAV1: located in, ISS

mitochondrial inner membrane (cellular component, GO:0005743)
- MT-CYB (Cytochrome b): located in, ISS

mitochondrion (cellular component, GO:0005739)
- NR3C1: located in, ISS

multivesicular body, internal vesicle (cellular component, GO:0097487)
- APOE: located in, ISS

nuclear speck (cellular component, GO:0016607)
- NR3C1: located in, ISS

nucleus (cellular component, GO:0005634)
- CFTR: located in, ISS
- FKBP5: located in, ISS
- NR3C1: located in, ISS
- STK4: located in, ISS

pericentriolar material (cellular component, GO:0000242)
- LCK: located in, ISS

perinuclear region of cytoplasm (cellular component, GO:0048471)
- CAV2: located in, ISS PMID:18081315
- KCNS1: located in, ISS

pi-body (cellular component, GO:0071546)
- ASZ1: located in, ISS

plasma membrane (cellular component, GO:0005886)
- CFTR: located in, ISS
- KCNS1: located in, ISS
- CAV1: located in, ISS
- CD1B: located in, ISS
- Q6ED61: located in, ISS

plasma membrane raft (cellular component, GO:0044853)
- CAV2: located in, ISS PMID:15569306

recycling endosome membrane (cellular component, GO:0055038)
- CFTR: located in, ISS

very-low-density lipoprotein particle (cellular component, GO:0034361)
- APOE: part of, ISS

voltage-gated potassium channel complex (cellular component, GO:0008076)
- KCNS1: part of, ISS

ATP hydrolysis activity (molecular function, GO:0016887)
- CFTR: enables, ISS

D1 dopamine receptor binding (molecular function, GO:0031748)
- CAV2: enables, ISS PMID:15569306

DNA-binding transcription factor activity (molecular function, GO:0003700)
- NR3C1: enables, ISS

SH2 domain binding (molecular function, GO:0042169)
- LCK: enables, ISS

alpha-(1,2)-fucosyltransferase activity (molecular function, GO:0031127)
- FUT1: enables, ISS

bicarbonate transmembrane transporter activity (molecular function, GO:0015106)
- CFTR: enables, ISS

chloride channel activity (molecular function, GO:0005254)
- CFTR: enables, ISS

chloride channel inhibitor activity (molecular function, GO:0019869)
- CFTR: enables, ISS

chloride transmembrane transporter activity (molecular function, GO:0015108)
- CFTR: enables, ISS

follicle-stimulating hormone activity (molecular function, GO:0016913)
- CGA: enables, ISS
- FSHB: enables, ISS

heparan sulfate proteoglycan binding (molecular function, GO:0043395)
- APOE: enables, ISS

heparin binding (molecular function, GO:0008201)
- APOE: enables, ISS

identical protein binding (molecular function, GO:0042802)
- APOE: enables, ISS

intracellularly ATP-gated chloride channel activity (molecular function, GO:0005260)
- CFTR: enables, ISS

low-density lipoprotein particle receptor binding (molecular function, GO:0050750)
- APOE: enables, ISS

nuclear receptor activity (molecular function, GO:0004879)
- NR3C1: enables, ISS

oxysterol binding (molecular function, GO:0008142)
- CAV1: enables, ISS

peptidyl-prolyl cis-trans isomerase activity (molecular function, GO:0003755)
- FKBP5: enables, ISS

potassium channel regulator activity (molecular function, GO:0015459)
- KCNS1: enables, ISS

protein homodimerization activity (molecular function, GO:0042803)
- APOA1: enables, ISS

protein kinase binding (molecular function, GO:0019901)
- Q6ED61: enables, ISS

protein serine kinase activity (molecular function, GO:0106310)
- STK4: enables, ISS

protein serine/threonine kinase activity (molecular function, GO:0004674)
- STK4: enables, ISS

protein serine/threonine phosphatase activity (molecular function, GO:0004722)
- LCK: enables, ISS

protein tyrosine kinase activity (molecular function, GO:0004713)
- LCK: enables, ISS

protein tyrosine phosphatase activity (molecular function, GO:0004725)
- Q6ED61: enables, ISS

siRNA binding (molecular function, GO:0035197)
- Q56R09: enables, ISS

steroid binding (molecular function, GO:0005496)
- NR3C1: enables, ISS

steroid hormone binding (molecular function, GO:1990239)
- NR3C1: enables, ISS

zinc ion binding (molecular function, GO:0008270)
- TES: enables, ISS

Organism: Aotus nancymaae
